Organism: Homo sapiens
Source: ChEA3 tissue library, upper GI
Content: genes co-expressed with the factor in samples of this tissue

Co-expressed genes (300):
PDPR, AC213203.1, RP11-248C1.3, RP11-815J4.6, RP11-505K9.4, R3HDM2, FAM86HP, ABCC6P1, RP11-419C5.2, AF011889.5, FTCD, ILK, VXN, SP140, F11, SLC30A5, SCAMP1, PTPRQ, RP11-123K3.4, HSFY2, VMA12, ST6GALNAC6, RP4-614O4.11, RP11-343C2.7, AC098826.5,
XX-FW81066F1.2, ZRANB1, SERTM2, CTD-2313N18.7, ABCB1, TTN, MRPL35P3, LILRA4, GOLGA8M, RP11-885B4.2, ENPP7P4, CH17-478G19.2, PRSS51, TMSB4XP6, BP-2171C21.2, DDIT4L, RP11-403I13.9, TRGV2, RP11-1036E20.7, CTD-2285G11.1, OR8T1P, CYP4A26P, RP11-84A14.6, AC114737.3, RP11-141C7.5,
CTD-2547E10.6, RP11-343C2.9, RP11-369J21.13, SIGLEC22P, PPP1R2P1, ACOT6, RP11-58C22.1, AQP2, SAA4, RP11-69H7.2, GPR79P, CLDN34, OR5BK1P, FGL1, AP005242.1, RP11-1221G12.2, MYBPC1, RP11-193F5.4, RP11-645C24.4, TUBA3E, TRBV27, SFTA3, PGBD4P3, RBBP4P2, RP11-23J9.6,
AL450992.6, RP11-403P17.5, ANTXRL, RBMY2BP, C5orf67, AC010642.2, AC007272.3, AC004381.8, CSPG4P13, RP11-690I21.3, WHR1B, ST3GAL1P1, RP11-96A1.4, IGKJ2, RP11-392E22.5, MT1DP, ORM1, AC096579.13, DPPA2P4, HHATL, UOX, RP11-403F21.4, RP11-119D9.4, OR6E1P, OR52V1P,
SAA2-SAA4, UBE2L4, TSSK1B, RP11-100G15.12, XXBAC-BPG32J3.20, RBMY2CP, RBMY2DP, RP11-132M7.2, PDZK1P1, RP4-777O23.3, AC003958.1, KRT41P, AGAP13P, MRPS6P2, KRTAP5-2, ERLEC1P1, RP5-1173I20.1, RP11-274B21.13, RP11-15B24.3, RP11-23J9.7, REG3G, PCBP2P1, IFITM4P, RP11-303G3.6, IGKJ1,
DEFB109B, ANTXRLP1, NBPF5P, PCBP2, TRIM17, TSSK2, BMS1P7, CYP4F25P, RP11-55J15.2, RP11-236F9.2, SNX18P26, ANKRD20A17P, IMPA1P1, OR5BT1P, AC131097.4, TRGV1, OR7E28P, RP3-511B24.5, BMS1P21, MED28P7, RP11-231I13.2, OOSP1, RP11-73B2.6, NUP210P3, PARP4P3,
OR2C3, RP13-210D15.9, PKD1L3, CPO, AP002884.2, RP11-119F19.4, OR1H1P, AC018804.6, GRIFIN, SMIM2, RP11-495P10.10, LDC1P, RP11-211N8.3, RPL23AP1, HCG22, RP11-382B18.5, XXBAC-BPG181B23.6, UBE2L2, AC027682.1, SPDYE18, FRG2KP, MYOT, PFN1P10, ADAM21, NBPF7P,
AC010547.9, IGKJ4, RP11-702H23.2, CACNA1S, RNY4P13, IGKV3OR2-268, KRT18P7, RNF2P1, TUBA3D, RP11-157L3.6, TRGV3, IGHGP, TRGV4, RP11-262H14.11, TDH, SPTLC1P1, UMOD, ANKRD18CP, MAGEB17, RP11-404P21.9, CTC-250P20.2, AC144568.4, RP13-228J13.10, AC007389.1, RP11-403I13.4,
RPL29P23, MYH7, RP11-192N10.2, RP1-172N19.1, AC055876.1, BMS1P3, RP11-402G3.5, AC092835.2, KRT18P60, TPBGL, CATSPERZ, RBMY2AP, GCSHP3, HPD, KRT37, RP11-613H2.1, FAM25BP, VWFP1, OR6F1, RP11-506K19.1, HNRNPA1P7, DUXAP8, H2BC18, MT1CP, C3orf85,
AC073464.7, RP11-402G3.3, UBE2Q2P11, CDRT15, RAB40AL, OR5BA1P, AC068279.3, MC1R, OR10AB1P, SPATA20P1, RP11-65N13.6, CYP2G1P, RP11-50E11.2, RP11-848G14.2, RP3-465N24.5, RP11-12A20.11, FAM91A3P, FAM90A12, SIGLEC6, DPYS, NUS1P2, DRC11L, ZP3RP, CAPN3, RP11-474N8.9,
HMGN2P27, IGHE, AF001550.9, ENPP7P3, UHRF2P1, VENTXP6, IGKV1D-33, FAM238A, KCNK4, SLC6A21P, PINK1, RSU1P3, RP11-119J18.1, RP11-508N22.9, TRGV5, ARHGEF25, CEACAM20, EIF4BP2, RP11-346J10.2, FAM187B2P, CDRT15P1, AKR1C8, SYT14P1, TP53TG3D, RP11-440I14.4,
LRRC37A15P, CALML3, SLC25A24P1, LILRA3, NLRP3P1, CTD-2575K13.6, NRN1L, C1QTNF3-AMACR, RP11-346M5.1, HSD3BP5, PRR13P1, IGKJ3, PPP1R2P2, C8B, RP11-723O4.3, AC012501.3, MAL2, NIPA2P1, OR52H2P, RP1-37E16.12, RP13-210D15.4, RPL23AP51, PSPC1P1, HMGN2P35, RP5-1065J22.4

Transcription factor: ZNF816 (zinc finger protein 816)
